secondary active transmembrane transporter activity
Bos taurus, Gene Ontology annotations

Enables the transfer of a solute from one side of a membrane to the other, up its concentration gradient. The transporter binds the solute and undergoes a series of conformational changes. Transport works equally well in either direction and is driven by a chemiosmotic source of energy, not direct ATP coupling. Secondary active transporters include symporters and antiporters.

Identifier: GO:0015291
Synonyms: coupled carrier; electrochemical potential-driven transporter activity; porter activity; porters; secondary carrier-type facilitators
Parent terms: is a active transmembrane transporter activity
Child terms with annotated genes: phosphate transmembrane transporter activity (20); tricarboxylate secondary active transmembrane transporter activity (1); secondary active sulfate transmembrane transporter activity (10); uniporter activity (8); symporter activity (95); antiporter activity (99); thyroid hormone transmembrane transporter activity (5); secondary active monocarboxylate transmembrane transporter activity (14)
Aspect: molecular function
Evidence codes: IBA biological aspect of ancestor; IEA electronic annotation; ISS sequence or structural similarity

Genes annotated directly (3):
- SLC22A7 (solute carrier family 22 member 7): enables, ISS
- SLC22A6 (solute carrier family 22 member 6): enables, IBA; ISS
- SLC22A9 (solute carrier family 22 (organic anion transporter), member 9): enables, ISS

Genes annotated directly: enables, IBA (6):
- LOC519202 (solute carrier family 22 member 6)
- SLCO1C1 (solute carrier organic anion transporter family member 1C1)
- SLCO2A1 (solute carrier organic anion transporter family member 2A1)
- SLCO2B1 (solute carrier organic anion transporter family member 2B1)
- SLCO3A1 (solute carrier organic anion transporter family member 3A1)
- SLCO6A1 (solute carrier organic anion transporter family member 6A1)

Genes annotated directly: enables, IEA (9):
SLC17A6, SLC17A7, SLC17A8, SLC22A11, SLC25A10, SLC4A10, SLC4A5, SLC4A7, SLC4A8

Further genes annotated to more specific terms (188):
SLC25A12, SLC35D1, MFSD2B, MCU, SLC46A1, SLC2A13, SLC5A9, SLC1A3, SLC6A2, A0A3Q1ME66, SLC6A15, SLC15A4, SLC30A8, LOC518911, SLC22A8, SLC35H1, SLC6A1, E1BHC0, SLC24A3, SLC26A4, SLC26A3, MFSD12, SLC34A3, SLC8A3, SLC25A22,
SLC25A31, SLC24A1, SLC12A5, SLC8A2, SLC7A9, SLC12A8, ANKH, SLC5A6, SLC20A2, SLC6A20, SLC30A1, SLC6A5, SLC9A2, SLC26A8, SLC9A8, SLC5A11, SLC6A4, SLC4A4, SLC13A1, SLC12A9, SLC16A3, SLC37A4, SLC11A1, SLC38A5, SLC47A2,
SLC16A12, SLC17A9, SLC5A3, SLC12A7, SLC26A5, SLC26A6, SLC5A12, SLC23A2, SLC4A9, SLC25A14, SLC37A2, SLC17A2, SLC39A14, SLC5A10, SLC13A2, SLC30A2, SLC1A5, SLC19A1, XPR1, SLC7A6, SLC6A3, SLC25A42, CHP1, MFSD1, SLC25A5,
SLC12A3, SLC39A4, SLC29A1, SLC1A1, SLCO4A1, SLC39A8, SLC13A5, SLC25A15, CLCN7, SLC9A6, SLC10A2, SLC13A4, SLC6A6, SLC4A1, SLC12A4, SLC28A3, SLC9A9, SLC39A6, SLC9B1, SLC36A1, SLC16A10, LOC515755, SLC25A24, SLC28A2, SLC4A3,
SLC5A5, SLC9C1, SLC25A6, SLC30A3, SLC18A2, SLC9A1, SLC45A4, SLC26A7, MFSD2A, SLC16A2, SLC6A17, SLC7A11, SLC25A13, SLC47A1, SLC9B2, SLC37A1, SPNS1, SLC20A1, SLC41A1, SLC34A2, SLC32A1, SLC35E3, CTNS, LOC540841, SLC38A7,
SLC1A7, SLC26A1, SLC13A3, SLC2A4, SLC10A7, SLC9A3, SLC6A12, UCP2, SLC1A4, SLC35E4, SLC24A2, SLC25A26, SLC12A6, SLC6A9, SLC9A7, SLC6A13, SLC9A4, SLC35D3, SLC25A1, SLC25A41, SLC4A11, SLC26A2, SLC25A25, SLC24A4, SLC10A3,
SLC25A3, SLC9D1, SLC8A1, SLC26A11, SLC38A2, SLC9A5, LOC509911, SLC39A12, SLC12A2, SLC17A4, SLC45A3, SLC1A2, SLC5A1, SLC35C1, A0AAA9TVX6, LOC530689, SLC45A1, SLC25A4, SLC35A1, SLC30A4, LOC616319, SLC35E2, SLC6A11, SLC34A1, SLC10A6,
SLC25A29, SLC1A6, SLC30A10, SLC6A8, LETM1, SLC36A2, SLC18A3, CLCN3, SLC16A1, SLC12A1, SLC4A2, SLC25A11, SLC24A5
